immunodeficiency 31A
Homo sapiens, Alliance of Genome Resources disease annotations

A primary immunodeficiency disease characterized by impaired response to IFNG but not to INFA or IFNB resulting in increased susceptibility to mycobacterial infection that has material basis in heterozygous mutation in the STAT1 gene on chromosome 2q32.2.

Identifier: DOID:0111945
Synonyms: IMD31A; immunodeficiency 31A, mycobacteriosis, autosomal dominant; Mendelian susceptibility to mycobacterial diseases due to partial signal transducer and activator of transcription 1 deficiency; Mendelian susceptibility to mycobacterial diseases due to partial STAT1 deficiency; MSMD due to partial signal transducer and activator of transcription 1 deficiency; MSMD due to partial STAT1 deficiency
Parent terms: is a autosomal dominant disease; is a primary immunodeficiency disease
Evidence codes: IAGP association of genotype and phenotype

Associated genes (1):
- STAT1 (signal transducer and activator of transcription 1): implicated, IAGP
